Regulator: mmu-miR-33-5p
Species: Mus musculus
Database: RegNetwork

Targets (408):
Mthfd2l, Snrpa1, Mesp1, Rpgrip1l, Micu1, Tasp1, Celf2, Hnrnpa2b1, Spopl, Itgb1, S1pr1, Hipk2, Pip4k2c, Mapk1, Taf9, Cep350, Atp1b4, Snrk, Asxl2, Dsg1b, Naa30, Crk, Cse1l, Clstn2, Lama3,
Nipal4, Ankrd24, Marchf1, Tnfrsf21, Npat, Cdk16, Robo1, Mlxip, Zfp28, Gdnf, Rsph3a, Hnrnpa3, Hycc2, Esrrg, Lysmd2, Ppara, Fga, Caln1, Tmem54, Mtpn, Rap2a, Slc6a15, Pdgfra, Gas1, Hmga2,
Agl, Ntn1, Arx, Cdk14, Gjc1, Tnfaip3, Slc39a8, Lrrc39, Nufip2, Crot, Prss59, Dmrtc1c1, Tardbp, Cand1, Trpc4, Tesk1, Rab6a, Sdccag8, Lgi1, Pals2, Kcmf1, Atp8b1, Opn5, Zfhx4, Kansl2,
Map3k3, Arhgap21, Aldh1a2, Eef1a1, Cdk17, Xrn2, Tshb, Ncoa3, Ang, Zfp821, Sema3a, Fam171b, Aard, Tfcp2l1, Zranb2, Hoxd10, Bcl11b, Kcnd2, Dusp6, Hipk1, Slc30a8, Zdhhc3, Dennd5b, Kalrn, Srsf3,
Kpna4, Ankrd29, Herpud2, Uncx, Rgs7bp, Fam20b, Msrb3, Wsb2, Nrk, Slc12a5, Nfyc, Tia1, Tcim, Tgfbr1, Dhx36, Fgf14, Rnf38, Tmem86a, Nutf2, Zmat1, Fhip1a, Mapk4, Gigyf1, Stag1, Ca2,
Eif2s2, Ski, Atp10b, Tfb1m, Hoxc13, Fastkd3, Atp11c, Cluh, Hapln1, Cd81, Nrbf2, Usf2, Slc39a14, Hsph1, Trim2, Pacsin1, Dpysl5, Dennd2d, Cacna1c, Peli3, Lingo1, Ddx5, Pter, Ywhah, Ranbp17,
Leo1, Chm, 9030619P08Rik, Galnt18, Gpcpd1, Glis1, Sall3, Kcns3, Adgrb3, Erich3, Prkaa1, Spata7, Itch, Tesk2, Ppm1d, Ankrd13c, Mrps25, Cdh2, Kcnab1, Sptbn1, Setd7, Eif4g3, Tnf, Sh3tc2, AW146154,
Rad54l2, Mmp2, Clvs2, Kcnd3, Zcchc14, Nr1i3, Riox2, AI987944, Btbd3, Rps6kb1, Septin7, Ctbp1, Fubp1, Strap, Hoxc10, Phactr2, Crebzf, Rock1, Pwwp2a, Fgd1, Hmgcr, Casc3, Fbxo33, Lilrb4a, Cox7b2,
Mettl9, Lnpep, Adam23, Abca1, Prickle2, Nfia, Nr3c1, Smg1, Ddx3x, Pitpnc1, Pdcl, Cdh11, Tanc2, Runx1t1, Ttc28, Casp3, Strc, Snap91, Cdr2l, Atp13a5, Srebf1, Pcdh10, Dcun1d1, Zfpm2, Ptgfrn,
Tcp1, Slc17a6, Esco1, Btbd2, Tbc1d12, Gpc4, Gpr88, Skida1, Wnk2, Usp32, Ric1, Ddx4, Odc1, Tcf4, Cadps, Nova1, Grm8, Armcx1, Lrrtm4, Mbd5, Abracl, Yipf5, Sybu, Nrxn1, Grm5,
Igsf10, Slc25a25, Fxyd7, Kcnc2, Sat1, Pja2, Map2, Tmeff1, Tph2, Csnk1d, Bcl11a, Tmem117, Dpp10, Phf12, Aldh3a2, Usp8, Gpr158, Rbm27, Kcnmb2, Epha8, Tsc22d2, Lzic, Mtch2, Atoh1, Pi4k2a,
Iqsec2, Cul5, Homer1, Satb2, Usp7, Ptgr1, Nr4a2, Lcorl, Gja6, Grik2, Mtf1, Arhgef5, Dmrtc2, Qki, Kcns2, Ano4, Naa15, Slitrk2, Lrrtm3, Acaca, Cdk6, 2010106E10Rik, Arid5b, Ahcyl1, St18,
Nol11, Frs2, Tmc1, Mapk6, Nrip1, Kcna1, Rlim, Rabgap1l, Scn8a, Ccny, Morf4l1, Pkp4, Syncrip, Cmtm8, Braf, Clpx, Dnm1l, Il1a, Gde1, Marchf9, Hmx3, Ctnnd1, Tnks, Dcun1d5, Fut9,
Chn2, Lclat1, Ets1, Srek1, Dyrk4, Strbp, Rsph3b, Abcg1, Ank2, Ppp1r9a, Lrrfip1, Dmxl2, Slc30a1, Hnrnpm, Nell2, Tfdp2, Onecut2, Sema7a, Npy, Map4k4, Ubap2l, Glcci1, Cpt1a, Prkca, Irag2,
Snx2, Mtmr2, Chrm1, Areg, Epha4, Ndnf, Dmxl1, Ubn2, Gsc, Rbpms2, Slc46a3, Zfc3h1, Epb41l1, Tll1, Twist1, Robo2, Tpm3, Pate14, Morf4l2, Abi1, Npc1, Spry1, Pik3r1, Uso1, Adora3,
Sec24c, Hadhb, Cfap58, Onecut3, Frmd3, Ahrr, Tmem97, Taok1, Mbtd1, Zfp281, Pim3, Samtor, Desi1, Mllt3, Nt5dc1, Cntn1, Sema3e, Gabrb2, Enpp5, Smco1, Kcnj6, Cntn4, Hsd3b4, Mpp3, Cnnm1,
Camk2g, Olfm1, Crls1, Mfsd6, Gria3, Rgma, Cdh8, Sorcs3
